Organism: Homo sapiens
Source: Harmonizome dataset KEGG Pathways
Set type: pathway
Association: protein-pathway associations from curated pathways
Measurement: association by literature curation

Genes (169):
ADCY1, ADCY2, ADCY3, ADCY4, ADCY7, ADCY8, ADCY9, ADORA2A, ADORA2B, ADRA1A, ADRA1B, ADRA1D, ADRB1, ADRB2, ADRB3, AGTR1, ATP2A1, ATP2A2, ATP2A3, ATP2B1, ATP2B2, ATP2B3, ATP2B4, AVPR1A, AVPR1B,
BDKRB1, BDKRB2, BST1, CACNA1A, CACNA1B, CACNA1C, CACNA1D, CACNA1E, CACNA1F, CACNA1G, CACNA1H, CACNA1I, CACNA1S, CALM1, CALM2, CALM3, CALML3, CALML6, CAMK2A, CAMK2B, CAMK2D, CAMK2G, CAMK4, CCKAR, CCKBR,
CD38, CHRM1, CHRM2, CHRM3, CHRM5, CHRNA7, CYSLTR1, CYSLTR2, DRD1, EDNRA, EDNRB, EGFR, ERBB2, ERBB3, ERBB4, F2R, GNA11, GNA14, GNA15, GNAL, GNAQ, GNAS, GRIN1, GRIN2A, GRIN2C,
GRIN2D, GRM1, GRM5, GRPR, HRH1, HRH2, HTR2A, HTR2B, HTR2C, HTR4, HTR5A, HTR6, HTR7, ITPKA, ITPKB, ITPR1, ITPR2, ITPR3, LHCGR, LTB4R2, MYLK, MYLK2, NOS1, NOS3, NTSR1,
OXTR, P2RX1, P2RX2, P2RX3, P2RX4, P2RX5, P2RX7, PDE1A, PDE1B, PDE1C, PDGFRA, PDGFRB, PHKA1, PHKA2, PHKB, PHKG1, PHKG2, PLCB1, PLCB2, PLCB3, PLCB4, PLCD1, PLCD3, PLCD4, PLCE1,
PLCG1, PLCG2, PLCZ1, PLN, PPID, PPP3CA, PPP3CB, PPP3CC, PPP3R1, PPP3R2, PRKACA, PRKACB, PRKACG, PRKCA, PRKCG, PRKX, PRKY, PTAFR, PTGER1, PTGER3, PTGFR, PTK2B, RYR1, RYR2, RYR3,
SLC25A4, SLC25A5, SLC25A6, SLC8A1, SLC8A2, SLC8A3, SPHK1, SPHK2, TACR1, TACR2, TACR3, TBXA2R, TNNC1, TNNC2, TRHR, TRPC1, VDAC1, VDAC2, VDAC3

Set: calcium signaling pathway
Link: http://www.genome.jp/kegg/pathway/hsa/hsa04020.html
